Disease: distal myopathy 3
Species: Homo sapiens
Database: Rat Genome Database disease ontology annotations
Description: A distal myopathy that is characterized by adult onset of slowly progressive distal muscular weakness and atrophy affecting the upper and lower limbs, leading to difficulties using the hands and walking difficulties and that has significant linkage to 2 distinct regions on chromosomes 8p22-q11 and 12q13-q22 and that has material basis in heterozygous mutation in the HNRNPA1 gene on chromosome 12q13.
Identifier: DOID:0111189
Synonyms: distal muscular dystrophy 3; distal myopathy type 3; FINNISH UPPER LIMB-ONSET DISTAL MYOPATHY; MPD3
Parent terms: is a autosomal dominant disease; is a distal myopathy
Evidence codes: EXP inferred from experiment; IAGP association of genotype and phenotype

Genes annotated directly (1):
- HNRNPA1 (heterogeneous nuclear ribonucleoprotein A1): EXP from CTD; IAGP from OMIM
